Organism: Homo sapiens
Source: Enrichr library DisGeNET
Set type: genes associated with a disease
Resource: https://www.disgenet.org

Genes (323):
SEPTIN9, ABCB1, ABCC1, ABCC4, ACSBG1, ADA, ADRM1, AKT1, AKT2, ALK, ARHGAP24, ARID1A, ASRGL1, ASXL3, ATF2, ATM, ATR, AURKB, BAG3, BCL10, BCL2, BCL2L11, BCL3, BCL6, BCOR,
BIRC2, BIRC3, BMI1, CA12, CADM1, CASZ1, CAV1, CCL17, CCND2, CCND3, CCR9, CD247, CD27, CD28, CD3E, CD40LG, CD44, CD68, CD70, CDK4, CDK6, CDKN2A, CDKN2B, CDR3, CHKA,
CLCF1, CMA1, COMMD3-BMI1, CREBZF, CRTC2, CSF2, CTLA4, CTNNB1, CUL1, CXCL12, CXCL13, CXCR4, CYBA, CYP1A1, DAP, DDX3X, DERL2, DICER1, DLEC1, DLL1, DLX5, DLX6, DPP4, EGFR, EGR1,
EIF2AK2, EIF4EBP1, ELF4, EMCN, EOMES, EP300, EPB41L3, EPHA3, ERCC2, ERCC5, ESPL1, ETS1, EZH2, FAS, FASLG, FBXO7, FBXW7, FGFR1, FIP1L1, FKBP4, FURIN, FUT4, GADD45A, GAL, GATA3,
GCFC2, GDNF, GFI1B, GLI1, GNG8, GTF2H4, GZMB, GZMM, HACE1, HIF1A, HLA-DQB1, HLA-G, HNRNPDL, HOXC5, HSPA4, HT, ID2, ID3, IFNA1, IFNA13, IGF1, IGF1R, IGH, IKBKB, IL10,
IL15, IL16, IL1A, IL1B, IL2, IL2RA, IL2RB, IL2RG, IL3, IL4, IL5, IL6, IL9, IRF4, ISYNA1, ITGB7, ITK, ITM2B, JAK1, JAK2, JAK3, JUNB, KDR, KIT, KL,
KLRK1, KMT2D, KRAS, KRT20, LCK, LEF1, LGALS1, LONP1, LRP1, LTA, MAF, MALT1, MAP2K1, MAP3K20, MAP3K8, MARCKSL1, MCAT, MCTS1, MEFV, MET, MGA, MIR10B, MIR124-1, MIR146A, MIR155,
MIR155HG, MIR15A, MIR17, MIR18A, MIR19B1, MIR205, MIR223, MIR34A, MIR499A, MKI67, MLVI4, MME, MRC1, MRPL28, MS4A1, MSH6, MTHFR, MTOR, MTRR, MUC1, MUM1, MVD, MVP, MYC, MZF1,
NAT1, NAV3, NCAM1, NDRG2, NFKB1, NFKB2, NKAIN2, NOCT, NOL3, NOS1, NOS2, NOTCH1, NPC1, NPM1, NR0B2, NUAK1, NXT1, OPRM1, PAX5, PCDH10, PDCD1, PDCD1LG2, PDCD2, PDGFRA, PDLIM7,
PHF6, PIAS2, PIK3R5, PIM1, PKLR, PNLIP, PON1, POU2AF1, PPARG, PRDM1, PRF1, PRKCQ, PRNP, PSIP1, PSMB6, PTEN, PTPN2, PTPN6, PTPRA, PTPRK, PVT1, RAB40B, RAG1, RAPH1, RARA,
RASGRF2, RASGRP1, RASSF1, RB1, REL, RHOA, RHOJ, RPSA, RTEL1, RUNX3, S100A1, S100B, SAA1, SAA@, SEMA6A, SLC16A1, SLPI, SNAP25, SOAT1, SOCS3, SOX11, SPIB, STAT3, STAT5B, SUB1,
SYK, TAL1, TARP, TBC1D9, TBX21, TCF3, TCHP, TCL1A, TCL1B, TERT, TET2, TF, TGFB1, TIA1, TIAM1, TMPRSS11D, TMTC3, TNF, TNFRSF13C, TNFRSF17, TNFRSF6B, TNFRSF8, TNFSF13B, TP53, TP73,
TPT1, TRAF6, TRBV20OR9-2, TRD, TRG, TRGC1, TSPYL2, TWIST2, TXN, TYMS, UCP1, VAV1, VDR, VEGFA, WG, WLS, WRN, YARS1, YY1, ZAP70, ZBTB17, ZEB1, ZMYM2

Gene list: T-Cell Lymphoma
